Organism: Homo sapiens
Source: GenCC gene-disease validity submissions

Genes (2):
- KCNJ6 (potassium inwardly rectifying channel subfamily J member 6): moderate (autosomal dominant, Ambry Genetics); strong (autosomal dominant, Labcorp Genetics (formerly Invitae)) PMID:25620207 PMID:29852244; supportive (autosomal dominant, Orphanet) PMID:25620207; strong (autosomal dominant, G2P) PMID:25620207 PMID:36071510; 1 more
- MYH6 (myosin heavy chain 6): moderate (autosomal dominant, Illumina) PMID:2024777 PMID:10861362

Disease: Keppen-Lubinsky syndrome
Identifier: MONDO:0013572
